Organism: Homo sapiens
Source: Harmonizome dataset GeneRIF Biological Term Annotations
Set type: biological term
Association: gene-biological term associations from literature-supported statements describing functions of genes
Measurement: association by literature curation

Genes (47):
- SACS (sacsin molecular chaperone)
- MTHFR (methylenetetrahydrofolate reductase)
- LAMA1 (laminin subunit alpha 1)
- APOA1 (apolipoprotein A1)
- LAMA5 (laminin subunit alpha 5)
- COL4A3 (collagen type IV alpha 3 chain)
- TGFB1 (transforming growth factor beta 1)
- NCR2 (natural cytotoxicity triggering receptor 2)
- NOS3 (nitric oxide synthase 3)
- CSTB (cystatin B)
- ILK (integrin linked kinase)
- MKI67 (marker of proliferation Ki-67)
- IGF1 (insulin like growth factor 1)
- PLAU (plasminogen activator, urokinase)
- TOP1 (DNA topoisomerase I)
- YY1 (YY1 transcription factor)
- MMP9 (matrix metallopeptidase 9)
- PDGFRA (platelet derived growth factor receptor alpha)
- CCN3 (cellular communication network factor 3)
- LCAT (lecithin-cholesterol acyltransferase)
- HGF (hepatocyte growth factor)
- MT2A (metallothionein 2A)
- PDGFB (platelet derived growth factor subunit B)
- CDK4 (cyclin dependent kinase 4)
- APOE (apolipoprotein E)
- F2 (coagulation factor II, thrombin)
- NPY (neuropeptide Y)
- VEGFA (vascular endothelial growth factor A)
- PIM1 (Pim-1 proto-oncogene, serine/threonine kinase)
- CCND1 (cyclin D1)
- TP53 (tumor protein p53)
- IGFBP1 (insulin like growth factor binding protein 1)
- IGF1R (insulin like growth factor 1 receptor)
- AKT1 (AKT serine/threonine kinase 1)
- MS4A1 (membrane spanning 4-domains A1)
- CDKN1A (cyclin dependent kinase inhibitor 1A)
- COL4A4 (collagen type IV alpha 4 chain)
- ABCA4 (ATP binding cassette subfamily A member 4)
- GIPR (gastric inhibitory polypeptide receptor)
- GNB3 (G protein subunit beta 3)
- CDH2 (cadherin 2)
- INS (insulin)
- RGS2 (regulator of G protein signaling 2)
- SERPING1 (serpin family G member 1)
- IFNG (interferon gamma)
- RSPO2 (R-spondin 2)
- HTR2C (5-hydroxytryptamine receptor 2C)

Set: thickening
